# positive regulation of hydrogen peroxide biosynthetic process

Organism: Rattus norvegicus
Source: Gene Ontology annotations
Aspect: biological process
Evidence codes: IEA electronic annotation; IMP mutant phenotype; ISO sequence orthology

Any process that increases the rate, frequency or extent of hydrogen peroxide biosynthesis. The chemical reactions and pathways resulting in the formation of hydrogen peroxide (H2O2), a potentially harmful byproduct of aerobic cellular respiration which can cause damage to DNA.

Genes annotated directly (6):
- Duoxa2 (dual oxidase maturation factor 2): involved in, IEA; ISO
- Zfp13 (zinc finger protein 13): involved in, IEA; ISO
- Nox4 (NADPH oxidase 4): involved in, IMP PMID:27279484
- Sod2 (superoxide dismutase 2): involved in, IMP PMID:20529999
- Mfn2 (mitofusin 2): involved in, IMP PMID:27997345
- Duoxa1 (dual oxidase maturation factor 1): involved in, IEA; ISO

Identifier: GO:0010729
Synonyms: positive regulation of hydrogen peroxide biosynthesis
Parent terms: is a regulation of hydrogen peroxide biosynthetic process; is a positive regulation of reactive oxygen species biosynthetic process
Regulates: positively regulates hydrogen peroxide biosynthetic process
